Relations of Homo sapiens DUSP6 in curated interaction databases, through Pathway Commons

DUSP6 interacts with AAAS (BioGRID) [PMID 28675297]; AATK (IntAct/BioGRID) [PMID 28065597]; ADIPOR2 (BioGRID) [PMID 33961781]; AFG3L2 (BioGRID) [PMID 28675297]; AP3S1 (BioGRID) [PMID 27432908]; APOOL (BioGRID) [PMID 27432908]; APP (IntAct) [PMID 32814053]; ARF5 (BioGRID) [PMID 27432908]; ARPC3 (BioGRID) [PMID 27432908]; ATP2B1 (BioGRID) [PMID 28675297]; ATXN1 (BioGRID) [PMID 29852174]; AUP1 (BioGRID) [PMID 28675297]; AURKB (BioGRID) [PMID 27432908]; BPGM (BioGRID) [PMID 21988832]; CAND1 (IntAct/BioGRID) [PMID 21145461]; CANX (BioGRID) [PMID 28675297]; CAPRIN1 (IntAct/BioGRID) [PMID 31980649]; CCT2 (IntAct/BioGRID) [PMID 31980649]; CCT4 (IntAct/BioGRID) [PMID 31980649]; CCT6A (IntAct/BioGRID) [PMID 31980649]; CCT8 (IntAct/BioGRID) [PMID 31980649]; CHP1 (BioGRID) [PMID 27432908]; CNOT10 (BioGRID) [PMID 27432908]; COX4I1 (BioGRID) [PMID 27432908]; CYBC1 (BioGRID) [PMID 27432908].
DUSP6 interacts with DCAF6 (BioGRID) [PMID 36688959]; DUSP7 (BioGRID) [PMID 28675297]; DUSP8 (BioGRID) [PMID 27432908]; DUSP9 (BioGRID) [PMID 27432908, 28675297]; ERBB4 (IntAct/BioGRID) [PMID 28065597]; EZR (IntAct/BioGRID) [PMID 31980649]; FAM217B (IntAct/BioGRID) [PMID 26186194, 28514442, 33961781]; FAR1 (BioGRID) [PMID 28675297]; FDFT1 (BioGRID) [PMID 27432908]; FXR1 (IntAct/BioGRID) [PMID 31980649]; G3BP1 (IntAct/BioGRID) [PMID 31980649]; G3BP2 (IntAct/BioGRID) [PMID 31980649]; GET1 (BioGRID) [PMID 27432908]; GLT8D1 (BioGRID) [PMID 27432908]; GNAI1 (BioGRID) [PMID 28675297]; GNAI2 (BioGRID) [PMID 28675297]; GNAI3 (BioGRID) [PMID 28675297]; GNAS (BioGRID) [PMID 28675297]; GTF2B (BioGRID) [PMID 27432908]; HDDC2 (BioGRID) [PMID 27432908]; HNF1A (BIND) [PMID 14988562]; HNF4A (BIND) [PMID 14988562]; HSPA1A (BioGRID) [PMID 31980649]; HSPA1B (BioGRID) [PMID 31980649]; HSPA5 (IntAct/BioGRID) [PMID 31980649].
DUSP6 interacts with HSPA6 (IntAct/BioGRID) [PMID 31980649]; HSPA7 (BioGRID) [PMID 31980649]; HSPA8 (IntAct/BioGRID) [PMID 31980649]; HSPA9 (IntAct/BioGRID) [PMID 31980649]; HSPB1 (IntAct/BioGRID) [PMID 31980649]; IRAK1 (BioGRID) [PMID 28675297]; LMTK2 (IntAct/BioGRID) [PMID 28065597]; LRPPRC (IntAct/BioGRID) [PMID 28675297, 31980649]; LTK (IntAct/BioGRID) [PMID 28065597]; MAEA (BioGRID) [PMID 33961781]; MAIP1 (BioGRID) [PMID 27432908]; MAPK1 (IntAct/BioGRID/HPRD) [PMID 9535927, 9596579, 12840032, 15632084, 18060821, 25515236 and 6 more]; MAPK14 (BioGRID) [PMID 11359773]; MAPK3 (IntAct/BioGRID/HPRD) [PMID 9535927, 12840032, 25515236, 27432908, 27880917, 31980649 and 1 more]; MAT2A (IntAct/BioGRID) [PMID 28675297, 31980649]; MBLAC2 (BioGRID) [PMID 27432908]; MDFI (IntAct/BioGRID/HPRD) [PMID 16189514]; MGARP (BioGRID) [PMID 27432908]; MGRN1 (BioGRID) [PMID 27432908]; NDUFAF4 (BioGRID) [PMID 27432908]; NEIL1 (BioGRID) [PMID 33961781]; NKIRAS2 (BioGRID) [PMID 27432908]; NME2P1 (BioGRID) [PMID 27432908]; NME3 (BioGRID) [PMID 27432908]; NSF (BioGRID) [PMID 28675297].
DUSP6 interacts with OAT (BioGRID) [PMID 28675297]; OLR1 (BioGRID) [PMID 12857870]; PARK7 (BioGRID) [PMID 27432908]; PFKM (BioGRID) [PMID 28675297]; PFKP (BioGRID) [PMID 28675297]; PHB2 (IntAct) [PMID 32814053]; PIN1 (BioGRID) [PMID 27432908]; PSMC1 (IntAct/BioGRID) [PMID 31980649]; PTPMT1 (BioGRID) [PMID 27432908]; PTRH2 (BioGRID) [PMID 27432908]; QPCTL (IntAct/BioGRID) [PMID 31980649]; RAB13 (BioGRID) [PMID 27432908]; RAB14 (BioGRID) [PMID 28675297]; RAB5B (BioGRID) [PMID 27432908]; RAB5C (BioGRID) [PMID 28675297]; RDH14 (BioGRID) [PMID 27432908]; RIGI (BioGRID) [PMID 32513696]; ROR2 (IntAct/BioGRID) [PMID 28065597]; RP9 (IntAct/BioGRID) [PMID 31980649]; RPAP1 (BioGRID) [PMID 31980649]; RPL22L1 (IntAct/BioGRID) [PMID 31980649]; RPL39 (IntAct/BioGRID) [PMID 31980649]; RPL39P5 (IntAct) [PMID 31980649]; RPS27 (IntAct/BioGRID) [PMID 31980649]; SEC63 (BioGRID) [PMID 28675297].
DUSP6 interacts with SERBP1 (IntAct/BioGRID) [PMID 31980649]; SLC25A19 (BioGRID) [PMID 27432908]; SLC27A4 (BioGRID) [PMID 28675297]; SLC3A2 (BioGRID) [PMID 28675297]; SRM (BioGRID) [PMID 27432908]; SRPK1 (IntAct/BioGRID) [PMID 23602568]; SRPRA (BioGRID) [PMID 27432908]; SRPRB (BioGRID) [PMID 28675297]; TAGLN (BioGRID) [PMID 25515236]; TEX11 (IntAct/BioGRID/HPRD) [PMID 16189514]; TGFBR1 (BIND) [PMID 15761153]; TIMM17B (BioGRID) [PMID 27432908]; TIMM21 (BioGRID) [PMID 27432908]; TIMMDC1 (BioGRID) [PMID 27432908]; TMCO1 (BioGRID) [PMID 27432908]; TMED10 (IntAct/BioGRID) [PMID 31980649]; TMEM11 (BioGRID) [PMID 27432908]; TMEM126A (BioGRID) [PMID 27432908]; TMEM97 (BioGRID) [PMID 27432908]; TMX3 (BioGRID) [PMID 28675297]; TRIM11 (BioGRID) [PMID 31950060]; TRIM37 (BioGRID) [PMID 32606764]; TRIM65 (BioGRID) [PMID 33146694]; TRIM9 (BioGRID) [PMID 34676875]; TXK (IntAct/BioGRID) [PMID 32296183].
DUSP6 interacts with UBE2G2 (BioGRID) [PMID 27432908]; UBXN1 (BioGRID) [PMID 27432908]; UGDH (BioGRID) [PMID 28675297]; VARS1 (IntAct/BioGRID) [PMID 31980649]; VPS4A (BioGRID) [PMID 27432908]; ZNF212 (IntAct/BioGRID) [PMID 18255255].